Gene list: ANTIESTROGEN
Species: Homo sapiens
Database: Harmonizome dataset DGIdb Drug Targets 2026
Link: https://dgidb.org/results?searchType=drug&searchTerms=ANTIESTROGEN
Set type: drug
Association: protein-drug associations by data aggregation and curation
Measurement: association by data aggregation

Genes (16):
PTPN13, BCAR3, STS, CDKN1B, FOLR1, HPSE, TH, CYP1A1, NRG1, RARA, MAPK10, NOS1, NTRK1, FGFR1, PIK3CG, SMAD3
